microRNA set: mir-743
Species: Rattus norvegicus
Database: miEAA, miRBase Family precursor

microRNAs (6):
rno-mir-871, rno-mir-743b, rno-mir-743a, rno-mir-3551, rno-mir-201, rno-mir-741
